Gene list: hsa-miR-4286
Species: Homo sapiens
Database: Harmonizome dataset TargetScan Predicted Nonconserved microRNA Targets
Link: http://www.targetscan.org/cgi-bin/targetscan/vert_70/targetscan.cgi?mirg=hsa-miR-4286
Set type: microRNA
Association: target gene-microRNA associations predicted using nonconserved miRNA seed sequences
Measurement: association by computational motif search

Genes (586):
BCL11A KCND1 RSPO2 ATP2C1 TFAP4 RDH10 R3HDM4 ALG6 TP73 EMC2 FANCA DCP1A PABIR2 SREK1 PPP4R1 IFNAR2 COLGALT2 HDDC3 SLC31A2 DLGAP5 CDX2 ADH4 FPR3 DENND4A PPP3R2
MYO1H RNF34 NOS1AP MAPDA LDLR SORD KHDC1 MROH9 CCR2 TFDP2 TACR1 CFAP69 GIMAP1 SH3GLB2 ARHGEF38 ATP8A2 ZNF781 PRKACA SWT1 GJA3 PRKCSH LOC253044 RBIS BTN3A1 SOX3
KIRREL2 SLC6A4 C1orf52 HSF5 FAM222B ARG2 SIM2 NHLRC4 CES3 RTP1 CYP4F3 WNT8A DPP6 MBNL3 MRM2 TNFSF8 PLP2 JADE1 KCND3 KCNK13 GIPR XPA KCNA7 SLC35D3 FAR1
ZNF697 SHROOM2 NPHS1 FCGR1A FCN1 ADD2 SKIL ZNF835 YDJC FPR2 CALB2 ZBTB7B ITPRID1 KLF3 PHETA2 FAM43A ZNF362 MRPS25 SLC7A6 DDB1 MAGEA8 G6PC2 RNF145 CNOT7 TET2
PBOV1 GABRA3 NAGA PTCHD1 PCMTD2 WLS ECHDC1 DCPS LTAP1 PCDH1 MIR9-1HG AGO1 C11orf86 DPH7 FAM120AOS TRPV6 EDEM3 MS4A2 PER2 SIGLEC1 ARSI SMARCC1 PODNL1 TBX21 DBNL
LRBA PLXNA2 LINC01588 MRPS34 CD300LD-AS1 TNK2 MAP3K1 DIABLO ZBTB1 SUSD1 PPP4R3A SNPH RTP2 PLEKHG2 DISP2 PWWP2A FNDC5 NECTIN2 C10orf67 SCML4 IRF1 MUC15 ZNF322P1 TBC1D10C PRRG2
CCR7 TRIM6 ARMC10 ERO1A TRAPPC8 TTC19 TCTN3 PCM1 AHRR ZNF70 PI4KB RASAL3 WASL RPRD1A WDFY2 RASL11B TRIM29 KCTD7 PRMT9 THY1 GRIPAP1 CBX1 PPM1F ST3GAL1 ENTPD4
RNF43 SFXN4 PRX C6orf132 CHRNA10 XG EGR2 PKD1L2 PHF1 SMG6 SCARF1 LIX1 PAFAH2 VEZT TREM2 PDE4A F11 PIM1 FKBP7 ROGDI AQP2 LZTR1 BTNL3 BTN2A1 MAP2K7
DNAI2 BRI3BP JMJD7 OTUB2 MSL1 FOXJ2 LY6K TBK1 ZNF483 GABARAPL1 SYNPO2 BCAS4 TOR1AIP2 PDE4C TMEM8B LANCL2 C3orf62 XPO7 MXRA5 SSRP1 FAM161B KCTD2 EVPL IQCN NR5A2
ITIH5 FBXL16 TSKU P2RY6 DUOX2 PANX1 TRIM56 SLC29A1 ZNF629 MAX LRATD1 ARFGEF1 SCN4A MBD3 IL1RAPL2 FUT9 NDST1 PLPP6 EXTL3 AQP1 FASTKD4 KRTAP4-7 NLE1 AGTR2 SLC52A3
SLC7A11 NLGN4Y BBC3 ARMH3 CLIC6 NPTXR MACROH2A1 SLC25A11 WDR31 ENTREP2 RAX2 RGS19 ZSCAN12 FAM117A HOXA4 CFAP410 B3GNT9 EPHB4 SEC24C GUCA1B AEN TCL1B MOCS1 ZSWIM4 ARHGEF15
PGF HEXA DCTN5 RTL10 MME ATPSCKMT PGAP3 TMEM255A GOLPH3 FSTL5 SHISA6 SUSD3 NHLRC3 ATAD2 RPRD2 GNB3 SETDB2 WBP1L RHBDD3 CCL3L3 SNCA LINC03040 FANCD2 C6orf47 OLIG2
TRPC5OS CCL3 DPP9-AS1 ARPIN SLC33A1 GNAT1 RRN3 LILRB3 XKR4 POC5 ASCC2 SCARB1 STRA13 RNF2 CCL3L1 GRID2IP TRPC4AP KRTAP4-9 B4GALT7 DUS1L PRKG1 MSRB1 GABPB1 EHMT1 SLC4A8
PIK3C2B HEPACAM MTHFSD CASC3 SLC66A2 ZNFX1 MAN1A2 ADRA2C C3orf18 TMEM267 BEGAIN PBDC1 SRRM3 CD59 MAN2A2 TSLP NR2E3 ARHGEF37 KLHL5 FAM217B TRIM67 YWHAB SLC38A12 ASL FOXD4L1
LIMK1 CTXN1 PTPRF MVD PLEKHA6 SRA1 CEP112 CLDN4 MNT EPS8L1 LINC03122 GFRA1 FBXL22 ZNF865 PKP1 GP2 TRAPPC3 USP18 DLX3 TLK2 NCOA4 TSHZ1 WNT8B HUNK SYNGAP1
MID2 ZNF385D ICAM1 ST18 DAGLA SIRPA FAM110A GNB4 OR51E1 THAP3 KRT80 OLR1 SLC66A1LP CDK5R2 CABP4 RBBP7 BOK BTN3A2 ZNF148 ELFN1 CACYBP ABL2 BPGM SSR1 NTRK3
UQCC3 NSD1 WASHC4 FRS2 PYCR3 CYP8B1 FOXD4L6 TGIF2 BCAS3 HMGA1 RAB15 ZNF827 COMTD1 OSBPL8 MICAL3 CCDC144NL RCOR2 PDK2 TMUB2 NHLH1 ST6GAL1 SYT2 ACBD7 FOXD4L4 BAIAP2
CTU1 MSI2 CPA3 TENT4A FIGNL2 CEP350 RND1 SPAG9 PTCH1 UBQLN4 SPAG8 CPQ SPATS2L ANKRD13B KLK7 BTLA LPIN1 PGRMC2 POLR1G ETS1 PPIE LARP1B RCN1 FOXD4L5 FAM114A2
FOXD4L3 SUMO3 P2RX5 ARIH2 ZNF746 SLC5A7 CYS1 CLDN11 TBX3 PDAP1 LMAN1 ZNF551 B3GNT7 AKAP1 FBH1 SPMIP5 CAVIN1 SEC61A2 PTRH1 ARID2 CAMK2A CBX2 PRKRIP1 PEA15 SHROOM1
TMEM196 SEPTIN11 RTL8B DUSP19 ADAMTS14 SPPL2B GDAP1L1 KCNC1 PLA2G4E POPDC2 CDC14A WDR82 KCNH1 ZFP64 AGO4 CD8A COL5A2 C18orf54 AP1S3 CCDC69 SIRT3 RHOU MXI1 FBLIM1 RALGAPA1
AGFG2 STAC ZNF623 RABGAP1 SMURF2 ZNF568 TEX2 MGAT1 SRGN METTL8 PCP4L1 BET1L SMIM9 GGA1 TRA2A ZNF510 GABBR1 AKAIN1 CNP CCNF SCD5 FOXO4 ABI1 VEGFA BEND3
CDC50A ANKIB1 MTMR7 FOXD4 SLC26A5 GRIN1 ZNF674 TINAGL1 HM13 VEPH1 IL21R ADGRF1 CLDN14 RNF17 SMO TMEM222 VASH1 PLEKHG1 KCTD9 MACROH2A2 IQSEC1 SLC7A13 CUX1 HHAT ATP9A
RAB33B PRUNE1 CPAP ITM2C KLF14 FAM110B SRC ZFYVE28 ZNF594 EPS8 HARS2 IFFO2 AK1 BASP1 CACFD1 PAQR7 CACNA1I ABHD16A HHIPL1 AADACL3 EXPH5 CDRT4 DYRK1A CCNB1 POU4F2
CYP1B1 GDI1 TMEM254 MIMS1 ACVR2A TCEANC2 JHY LDLRAD3 PPP1R3F SLTM SLC25A44
